Organism: Homo sapiens
Source: DSigDB
Evidence: approved drug, PubChem bioassay activity

Targets (3):
- PGR (progesterone receptor)
- NR3C1 (nuclear receptor subfamily 3 group C member 1): IC50 7.5e-05 uM; IC50 0.0005 uM; EC50 0.0007 uM; EC50 0.00109 uM
- MRGPRX1 (MAS related GPR family member X1)

Compound: FLUTICASONE PROPIONATE
